Gene set: Copine
Species: Homo sapiens
Database: Enrichr library InterPro Domains 2019
Set type: genes whose proteins contain a domain or belong to a family
Resource: https://www.ebi.ac.uk/interpro/

Genes (9):
CPNE1, CPNE2, CPNE3, CPNE4, CPNE5, CPNE6, CPNE7, CPNE8, CPNE9
